RNA folding
Sus scrofa, Gene Ontology annotations

The process of assisting in the covalent and noncovalent assembly of single or multimeric RNAs into the correct tertiary structure.

Identifier: GO:0034337
Parent terms: is a cellular process
Aspect: biological process
Evidence codes: IEA electronic annotation

Genes annotated directly: involved in, IEA (5):
- ERAL1 (Era like 12S mitochondrial rRNA chaperone 1)
- IMP4 (IMP U3 small nucleolar ribonucleoprotein 4)
- LOC100626988 (nitric oxide-associated protein 1)
- PASK (PAS domain containing serine/threonine kinase)
- WRAP53 (WD repeat containing antisense to TP53)
